# cholate-CoA ligase activity

Organism: Sus scrofa
Source: Gene Ontology annotations
Aspect: molecular function
Evidence codes: IEA electronic annotation

Catalysis of the reactions: (1) ATP + cholate + CoA = AMP + diphosphate + choloyl-CoA and (2) ATP + (25R)-3alpha,7alpha,12alpha-trihydroxy-5beta-cholestan-26-oate + CoA = AMP + diphosphate + (25R)-3alpha,7alpha,12alpha-trihydroxy-5beta-cholestanoyl-CoA. This reaction is the first step in the conjugation of bile acids with amino acids, converting bile acids into their acyl-CoA thioesters. Chenodeoxycholate, deoxycholate, lithocholate and trihydroxycoprostanoate can also act as substrates.

Genes annotated directly (1):
- SLC27A5 (solute carrier family 27 member 5): enables, IEA

Identifier: GO:0047747
Synonyms: 3-alpha,7-alpha,12-alpha-trihydroxy-5-beta-cholestanate-CoA ligase activity
Parent terms: is a CoA-ligase activity
